Neonatal diabetes mellitus
Homo sapiens, DisGeNET, curated associations

UMLS: C0158981
Class: Disease or Syndrome

Associated genes (25):
- ABCC8 (ATP binding cassette subfamily C member 8): score 0.70; GENOMICS_ENGLAND; 0 papers
- INS (insulin): score 0.50; GENOMICS_ENGLAND; 0 papers
- KCNJ11 (potassium inwardly rectifying channel subfamily J member 11): score 0.50; GENOMICS_ENGLAND; 0 papers
- GCK (glucokinase): score 0.40; GENOMICS_ENGLAND; 0 papers
- GLIS3 (GLIS family zinc finger 3): score 0.40; GENOMICS_ENGLAND; 0 papers
- EIF2AK3 (eukaryotic translation initiation factor 2 alpha kinase 3): score 0.38; GENOMICS_ENGLAND; 0 papers
- GATA6 (GATA binding protein 6): score 0.36; GENOMICS_ENGLAND; 1 papers
- PDX1 (pancreatic and duodenal homeobox 1): score 0.34; GENOMICS_ENGLAND; 0 papers
- RFX6 (regulatory factor X6): score 0.34; GENOMICS_ENGLAND; 0 papers
- ZFP57 (ZFP57 zinc finger protein): score 0.34; GENOMICS_ENGLAND; 0 papers
- MNX1 (motor neuron and pancreas homeobox 1): score 0.33; GENOMICS_ENGLAND; 1 papers
- NEUROD1 (neuronal differentiation 1): score 0.33; GENOMICS_ENGLAND; 0 papers
- SLC2A2 (solute carrier family 2 member 2): score 0.33; GENOMICS_ENGLAND; 1 papers
- NEUROG3 (neurogenin 3): score 0.33; GENOMICS_ENGLAND; 0 papers
- STAT3 (signal transducer and activator of transcription 3): score 0.32; GENOMICS_ENGLAND; 1 papers
- HNF1B (HNF1 homeobox B): score 0.32; GENOMICS_ENGLAND; 0 papers
- FOXP3 (forkhead box P3): score 0.32; GENOMICS_ENGLAND; 0 papers
- PTF1A (pancreas associated transcription factor 1a): score 0.32; GENOMICS_ENGLAND; 0 papers
- GATA4 (GATA binding protein 4): score 0.31; GENOMICS_ENGLAND; 1 papers
- NKX2-2 (NK2 homeobox 2): score 0.31; GENOMICS_ENGLAND; 1 papers
- SLC19A2 (solute carrier family 19 member 2): score 0.31; GENOMICS_ENGLAND; 1 papers
- IER3IP1 (immediate early response 3 interacting protein 1): score 0.31; GENOMICS_ENGLAND; 1 papers
- IL2RA (interleukin 2 receptor subunit alpha): score 0.30; GENOMICS_ENGLAND; 1 papers
- INSR (insulin receptor): score 0.30; GENOMICS_ENGLAND; 0 papers
- AGPAT2 (1-acylglycerol-3-phosphate O-acyltransferase 2): score 0.30; GENOMICS_ENGLAND; 0 papers
